# HAX1 (HCLS1 associated protein X-1)

Organism: Homo sapiens
Source: TFLink, small-scale evidence

Targets (1):
- ATP2A2 (ATPase sarcoplasmic/endoplasmic reticulum Ca2+ transporting 2): inferred by curator [TRRUST]; PMID 18971376, 29087512
